BHLHE40 (basic helix-loop-helix family member e40) (part 4 of 4)
Homo sapiens, TFLink, small- and large-scale evidence

Targets, continued:
SLC1A1, SLC1A3, SLC1A4, SLC1A5, SLC20A1, SLC20A2, SLC22A1, SLC22A11, SLC22A15, SLC22A23, SLC22A3, SLC22A31, SLC22A4, SLC22A5, SLC23A1, SLC23A2, SLC24A1, SLC24A4, SLC24A5, SLC25A1, SLC25A10, SLC25A11, SLC25A12, SLC25A13, SLC25A14,
SLC25A15, SLC25A16, SLC25A17, SLC25A19, SLC25A2, SLC25A20, SLC25A22, SLC25A23, SLC25A24, SLC25A25, SLC25A26, SLC25A27, SLC25A28, SLC25A29, SLC25A3, SLC25A30, SLC25A31, SLC25A32, SLC25A33, SLC25A35, SLC25A36, SLC25A37, SLC25A38, SLC25A39, SLC25A4,
SLC25A40, SLC25A42, SLC25A43, SLC25A44, SLC25A45, SLC25A46, SLC25A47, SLC25A5, SLC25A51, SLC25A53, SLC25A6, SLC26A1, SLC26A10P, SLC26A11, SLC26A2, SLC26A4, SLC26A5, SLC26A6, SLC27A1, SLC27A2, SLC27A4, SLC27A5, SLC28A1, SLC29A1, SLC29A2,
SLC29A3, SLC2A1, SLC2A10, SLC2A11, SLC2A12, SLC2A13, SLC2A3, SLC2A4, SLC2A4RG, SLC2A5, SLC2A6, SLC2A7, SLC2A8, SLC2A9, SLC30A1, SLC30A10, SLC30A3, SLC30A4, SLC30A5, SLC30A6, SLC30A7, SLC30A9, SLC31A1, SLC31A2, SLC33A1,
SLC33A2, SLC34A1, SLC34A3, SLC35A1, SLC35A2, SLC35A3, SLC35A4, SLC35A5, SLC35B2, SLC35B3, SLC35B4, SLC35C1, SLC35D1, SLC35D4, SLC35E1, SLC35E2A, SLC35E2B, SLC35E3, SLC35E4, SLC35F1, SLC35F2, SLC35F5, SLC35F6, SLC35G1, SLC35G2,
SLC35G5, SLC35G6, SLC35H1, SLC36A1, SLC36A3, SLC36A4, SLC37A1, SLC37A2, SLC37A3, SLC38A1, SLC38A10, SLC38A12, SLC38A2, SLC38A3, SLC38A5, SLC38A6, SLC38A7, SLC38A8, SLC38A9, SLC39A1, SLC39A10, SLC39A11, SLC39A13, SLC39A14, SLC39A3,
SLC39A6, SLC39A7, SLC39A8, SLC3A2, SLC40A1, SLC41A1, SLC41A2, SLC41A3, SLC43A1, SLC43A2, SLC43A3, SLC44A1, SLC44A2, SLC45A1, SLC45A2, SLC45A3, SLC45A4, SLC46A1, SLC46A3, SLC47A2, SLC48A1, SLC49A3, SLC49A4, SLC4A10, SLC4A11,
SLC4A1AP, SLC4A2, SLC4A3, SLC4A4, SLC4A5, SLC4A7, SLC4A8, SLC50A1, SLC51A, SLC51B, SLC52A2, SLC5A10, SLC5A11, SLC5A2, SLC5A3, SLC5A5, SLC5A6, SLC60A1, SLC60A2, SLC61A1, SLC66A1, SLC66A2, SLC66A3, SLC67A1, SLC67A2,
SLC68A1, SLC6A11, SLC6A12, SLC6A15, SLC6A17, SLC6A19, SLC6A4, SLC6A6, SLC6A8, SLC6A9, SLC71A1, SLC71A2, SLC75A1, SLC7A1, SLC7A11, SLC7A2, SLC7A5, SLC7A6, SLC7A6OS, SLC7A7, SLC7A8, SLC7A9, SLC8A2, SLC8A3, SLC8B1,
SLC9A1, SLC9A2, SLC9A5, SLC9A6, SLC9A7, SLC9A8, SLC9A9, SLC9B1, SLC9B2, SLC9D1, SLCO1A2, SLCO2B1, SLCO3A1, SLCO4A1, SLCO4C1, SLCO5A1, SLCO6A1, SLF1, SLF2, SLFN11, SLFN12, SLFN12L, SLFN13, SLFN5, SLIRP,
SLIRP-OT1, SLK, SLMAP, SLTM, SLU7, SLX4, SLX4IP, SLX9, SMAD1, SMAD2, SMAD3, SMAD4, SMAD5, SMAD6, SMAD7, SMAD9, SMAGP, SMAP1, SMAP2, SMARCA1, SMARCA2, SMARCA4, SMARCA5, SMARCAD1, SMARCAL1,
SMARCB1, SMARCC1, SMARCC2, SMARCD1, SMARCD2, SMARCD3, SMC1A, SMC2, SMC3, SMC5, SMC6, SMCHD1, SMCO4, SMCR8, SMDT1, SMG1, SMG5, SMG6, SMG7, SMG8, SMG9, SMIM1, SMIM10, SMIM10L1, SMIM10L2A,
SMIM10L2B, SMIM12, SMIM13, SMIM14, SMIM15, SMIM19, SMIM24, SMIM26, SMIM29, SMIM30, SMIM32, SMIM36, SMIM40, SMIM43, SMIM5, SMIM7, SMIM8, SMKR1, SMNDC1, SMO, SMOX, SMPD1, SMPD2, SMPD3, SMPD4,
SMPDL3A, SMPDL3B, SMS, SMTN, SMU1, SMUG1, SMURF1, SMURF2, SMYD2, SMYD3, SMYD4, SMYD5, SNAI1, SNAI2, SNAI3, SNAP23, SNAP25, SNAP29, SNAP47, SNAPC1, SNAPC2, SNAPC3, SNAPC4, SNAPC5, SNAPIN,
SNCB, SNCG, SND1, SNED1, SNF8, SNIP1, SNN, SNORC, SNRK, SNRNP200, SNRNP35, SNRNP40, SNRNP48, SNRNP70, SNRPA, SNRPA1, SNRPB, SNRPB2, SNRPC, SNRPD1, SNRPD2, SNRPD3, SNRPE, SNRPF, SNRPG,
SNRPN, SNTA1, SNTB1, SNTB2, SNTG1, SNU13, SNUPN, SNURF, SNW1, SNX1, SNX10, SNX11, SNX12, SNX13, SNX14, SNX15, SNX16, SNX17, SNX18, SNX19, SNX2, SNX20, SNX21, SNX24, SNX25,
SNX27, SNX29, SNX3, SNX30, SNX32, SNX33, SNX4, SNX5, SNX8, SNX9, SOAT1, SOAT2, SOCS1, SOCS2, SOCS3, SOCS4, SOCS5, SOCS6, SOCS7, SOD1, SOD2, SOHLH1, SOHLH2, SON, SORBS1,
SORBS3, SORCS1, SORCS2, SORCS3, SORD, SORL1, SORT1, SOS1, SOS2, SOST, SOWAHA, SOWAHC, SOWAHD, SOX11, SOX12, SOX13, SOX14, SOX18, SOX6, SOX7, SOX9, SP1, SP100, SP110, SP140,
SP140L, SP3, SP4, SP5, SP6, SP7, SP8, SP9, SPA17, SPACA3, SPACA5, SPACA6, SPACA9, SPAG1, SPAG16, SPAG17, SPAG4, SPAG5, SPAG7, SPAG8, SPAG9, SPART, SPAST, SPATA1, SPATA17,
SPATA2, SPATA20, SPATA24, SPATA2L, SPATA33, SPATA4, SPATA6L, SPATA7, SPATC1, SPATC1L, SPATS2, SPATS2L, SPCS1, SPCS2, SPCS3, SPDYA, SPDYC, SPECC1, SPEF2, SPEG, SPEN, SPESP1, SPG11, SPG21, SPG7,
SPHK1, SPHK2, SPI1, SPIB, SPICE1, SPIDR, SPIN1, SPIN2A, SPIN2B, SPIN4, SPINDOC, SPINK2, SPINK4, SPINK9, SPINT1, SPINT2, SPIRE1, SPIRE2, SPMAP2, SPMIP1, SPMIP4, SPMIP8, SPMIP9, SPN, SPNS1,
SPNS2, SPO11, SPOCD1, SPOCK1, SPOCK3, SPON2, SPOP, SPOPL, SPOUT1, SPPL2A, SPPL2B, SPPL3, SPR, SPRED1, SPRED2, SPRED3, SPRING, SPRR2A, SPRTN, SPRY1, SPRY2, SPRY4, SPRYD3, SPRYD4, SPRYD7,
SPSB1, SPSB2, SPSB3, SPSB4, SPTAN1, SPTB, SPTBN1, SPTBN2, SPTBN4, SPTBN5, SPTLC1, SPTLC2, SPTSSA, SPTSSB, SPTY2D1, SQLE, SQSTM1, SRA1, SRBD1, SRC, SRCAP, SRCIN1, SRD5A1, SRD5A3, SREBF1,
SREBF2, SREK1, SREK1IP1, SRF, SRFBP1, SRGAP1, SRGAP2, SRGAP2B, SRGAP2C, SRGAP3, SRGN, SRI, SRM, SRMS, SRP14, SRP19, SRP54, SRP68, SRP72, SRP9, SRPK1, SRPK2, SRPK3, SRPRA, SRPRB,
SRPX2, SRR, SRRD, SRRM1, SRRM2, SRRM3, SRRM5, SRRT, SRSF1, SRSF10, SRSF11, SRSF2, SRSF3, SRSF4, SRSF5, SRSF6, SRSF7, SRSF9, SRXN1, SS18, SS18L1, SS18L2, SSB, SSBP1, SSBP2,
SSBP3, SSBP4, SSC4D, SSC5D, SSH1, SSH2, SSNA1, SSPOP, SSR1, SSR2, SSR3, SSR4, SSRP1, SSTR1, SSTR2, SSTR3, SSTR5, SSU72, SSX2IP, ST13, ST20, ST3GAL1, ST3GAL2, ST3GAL3, ST3GAL4,
ST3GAL5, ST3GAL6, ST6GAL1, ST6GALNAC1, ST6GALNAC2, ST6GALNAC3, ST6GALNAC4, ST6GALNAC6, ST7, ST8SIA4, ST8SIA5, STAB1, STAG1, STAG2, STAG3, STAM, STAM2, STAMBP, STAP1, STAP2, STAR, STARD10, STARD13, STARD3, STARD3NL,
STARD4, STARD5, STARD6, STARD7, STARD8, STARD9, STAT1, STAT2, STAT3, STAT5A, STAT5B, STAT6, STAU1, STAU2, STC2, STEAP1, STEAP1B, STEAP2, STEAP3, STEEP1, STIL, STIM1, STIM2, STIMATE, STIMATE-MUSTN1,
STING1, STIP1, STK10, STK11, STK11IP, STK16, STK17A, STK17B, STK25, STK26, STK3, STK32B, STK32C, STK33, STK35, STK38, STK38L, STK4, STK40, STKLD1, STMN1, STMN3, STMP1, STN1, STOM,
STOML1, STOML2, STON2, STPG1, STPG2, STPG3, STRA6, STRADA, STRADB, STRAP, STRBP, STRIP1, STRIP2, STRN, STRN3, STRN4, STT3A, STT3B, STUB1, STUM, STX10, STX11, STX12, STX16, STX16-NPEPL1,
STX18, STX1A, STX2, STX3, STX4, STX5, STX6, STX7, STX8, STXBP1, STXBP2, STXBP3, STXBP4, STXBP5, STXBP6, STYK1, STYX, STYXL1, SUB1, SUCLA2, SUCLG2, SUCNR1, SUCO, SUDS3, SUGCT,
SUGP2, SUGT1, SULF1, SULF2, SULT1A2, SULT2A1, SULT2B1, SULT4A1, SULT6B1, SUMF1, SUMF2, SUMO1, SUMO2, SUMO3, SUN1, SUN2, SUN3, SUN5, SUOX, SUPT16H, SUPT20H, SUPT3H, SUPT4H1, SUPT5H, SUPT6H,
SUPT7L, SUPV3L1, SURF1, SURF2, SURF4, SURF6, SUSD1, SUSD2, SUSD3, SUSD4, SUSD6, SUV39H1, SUV39H2, SUZ12, SV2A, SV2B, SVBP, SVIL, SVOP, SWI5, SWSAP1, SWT1, SYAP1, SYBU, SYCE1,
SYCE1L, SYCE2, SYCE3, SYCN, SYCP2, SYCP2L, SYDE2, SYF2, SYK, SYMPK, SYN1, SYN3, SYNC, SYNCRIP, SYNE1, SYNE2, SYNE4, SYNGAP1, SYNGR1, SYNGR2, SYNGR3, SYNGR4, SYNJ1, SYNJ2, SYNJ2BP,
SYNJ2BP-COX16, SYNM, SYNPO, SYNPO2, SYNPO2L, SYNRG, SYP, SYPL1, SYPL2, SYS1, SYS1-DBNDD2, SYT1, SYT11, SYT12, SYT14, SYT16, SYT17, SYT2, SYT3, SYT5, SYT6, SYT7, SYT8, SYTL1, SYTL2,
SYTL3, SYVN1, SZRD1, SZT2, TAB1, TAB2, TAC4, TACC1, TACC2, TACC3, TACO1, TACR1, TACR2, TACSTD2, TADA1, TADA2B, TADA3, TAF1, TAF10, TAF11, TAF12, TAF13, TAF15, TAF1A, TAF1B,
TAF1C, TAF1D, TAF2, TAF3, TAF4, TAF4B, TAF5, TAF5L, TAF6, TAF6L, TAF7, TAF8, TAF9, TAFA2, TAFA3, TAFAZZIN, TAGAP, TAGLN, TAGLN2, TAL1, TAL2, TALDO1, TAMALIN, TAMM41, TANC1,
TANGO2, TANGO6, TANK, TAOK1, TAOK2, TAOK3, TAP1, TAP2, TAPBP, TAPBPL, TAPT1, TARBP1, TARBP2, TARDBP, TARS1, TARS2, TARS3, TAS1R1, TAS2R1, TAS2R43, TAS2R50, TASL, TASOR, TASOR2, TASP1,
TATDN1, TATDN2, TATDN3, TAX1BP3, TBC1D1, TBC1D10A, TBC1D10B, TBC1D10C, TBC1D12, TBC1D13, TBC1D14, TBC1D15, TBC1D16, TBC1D17, TBC1D19, TBC1D2, TBC1D20, TBC1D22A, TBC1D22B, TBC1D23, TBC1D24, TBC1D25, TBC1D2B, TBC1D30, TBC1D31,
TBC1D32, TBC1D4, TBC1D5, TBC1D7, TBC1D8, TBC1D8B, TBC1D9, TBC1D9B, TBCA, TBCB, TBCC, TBCCD1, TBCD, TBCE, TBCEL, TBCK, TBK1, TBKBP1, TBL1X, TBL1XR1, TBL1Y, TBL2, TBL3, TBP, TBPL1,
TBPL2, TBX1, TBX10, TBX15, TBX18, TBX2, TBX21, TBX22, TBX3, TBX4, TBX6, TBXA2R, TBXAS1, TCAIM, TCAP, TCEA1, TCEA2, TCEAL1, TCEAL2, TCEAL3, TCEAL4, TCEAL5, TCEAL7, TCEAL8, TCEAL9,
TCEANC, TCEANC2, TCERG1, TCF12, TCF19, TCF25, TCF3, TCF4, TCF7, TCF7L1, TCF7L2, TCFL5, TCHP, TCIRG1, TCN2, TCOF1, TCP1, TCP10L, TCP11, TCP11L1, TCP11L2, TCTA, TCTN1, TCTN3, TDG,
TDH, TDO2, TDP1, TDP2, TDRD10, TDRD3, TDRD7, TDRKH, TEAD1, TEAD2, TEAD3, TEAD4, TEC, TECPR1, TECPR2, TECR, TEDC1, TEDC2, TEF, TEFM, TEKT1, TEKT3, TEKTIP1, TELO2, TEN1,
TENM3, TENM4, TENT2, TENT4A, TENT4B, TENT5A, TENT5B, TEP1, TEPSIN, TERB1, TERB2, TERF1, TERF2, TERF2IP, TERT, TES, TESC, TESK1, TESK2, TESMIN, TESPA1, TET1, TET2, TET3, TEX10,
TEX13C, TEX13D, TEX14, TEX15, TEX19, TEX2, TEX22, TEX261, TEX264, TEX28, TEX30, TEX35, TEX38, TEX48, TEX53, TEX9, TF, TFAM, TFAP4, TFB1M, TFB2M, TFCP2, TFDP1, TFDP2, TFE3,
TFEB, TFF1, TFG, TFIP11, TFPI2, TFPT, TFR2, TFRC, TG, TGDS, TGFA, TGFB1, TGFB2, TGFB3, TGFBI, TGFBR1, TGFBR2, TGFBR3, TGFBRAP1, TGIF1, TGIF2, TGIF2-RAB5IF, TGM1, TGM2, TGM5,
TGOLN2, TGS1, THADA, THAP1, THAP10, THAP11, THAP12, THAP2, THAP3, THAP4, THAP5, THAP6, THAP7, THAP8, THAP9, THBD, THBS1, THBS2, THBS3, THBS4, THEM4, THEM6, THG1L, THNSL1, THOC1,
THOC2, THOC5, THOC6, THOC7, THOP1, THRA, THRAP3, THRB, THRSP, THSD1, THSD4, THSD8, THTPA, THUMPD1, THUMPD2, THUMPD3, THYN1, TIA1, TIAL1, TIAM1, TICAM1, TICAM2, TIFA, TIGAR, TIGD1,
TIGD2, TIGD3, TIGD4, TIGD5, TIGD6, TIGD7, TIMCC, TIMELESS, TIMM10, TIMM10B, TIMM13, TIMM17A, TIMM17B, TIMM21, TIMM22, TIMM23, TIMM23B, TIMM29, TIMM44, TIMM50, TIMM8A, TIMM8B, TIMM9, TIMMDC1, TIMP1,
TIMP2, TIMP3, TINAGL1, TINCR, TINF2, TIPARP, TIPE1, TIPIN, TIPRL, TIRAP, TJAP1, TJP1, TJP2, TJP3, TK1, TK2, TKFC, TKT, TKTL1, TKTL2, TLCD1, TLCD2, TLCD3A, TLCD3B, TLCD4,
TLCD4-RWDD3, TLCD5, TLDC2, TLE1, TLE2, TLE3, TLE4, TLE5, TLE6, TLK1, TLK2, TLL1, TLL2, TLN1, TLN2, TLNRD1, TLR1, TLR10, TLR2, TLR5, TLR6, TM2D1, TM2D2, TM2D3, TM4SF19,
TM4SF4, TM4SF5, TM6SF1, TM6SF2, TM7SF2, TM7SF3, TM9SF1, TM9SF2, TM9SF3, TM9SF4, TMA16, TMA7, TMBIM1, TMBIM4, TMBIM6, TMC2, TMC4, TMC6, TMC7, TMC8, TMCC1, TMCC2, TMCC3, TMCO1, TMCO4,
TMCO6, TMED1, TMED10, TMED2, TMED3, TMED4, TMED5, TMED7, TMED9, TMEFF2, TMEM100, TMEM101, TMEM102, TMEM105, TMEM106A, TMEM106B, TMEM106C, TMEM107, TMEM109, TMEM11, TMEM115, TMEM116, TMEM117, TMEM120A, TMEM120B,
TMEM121, TMEM123, TMEM126A, TMEM126B, TMEM127, TMEM128, TMEM129, TMEM130, TMEM131, TMEM131L, TMEM132A, TMEM132B, TMEM132E, TMEM134, TMEM135, TMEM138, TMEM140, TMEM141, TMEM143, TMEM144, TMEM145, TMEM147, TMEM14A, TMEM14B, TMEM14C,
TMEM150A, TMEM150B, TMEM150C, TMEM154, TMEM156, TMEM158, TMEM160, TMEM161A, TMEM161B, TMEM164, TMEM165, TMEM167B, TMEM168, TMEM169, TMEM170A, TMEM170B, TMEM171, TMEM175, TMEM176A, TMEM176B, TMEM177, TMEM178B, TMEM179, TMEM179B, TMEM18,
TMEM181, TMEM182, TMEM183A, TMEM184A, TMEM184B, TMEM184C, TMEM185A, TMEM185B, TMEM186, TMEM187, TMEM198, TMEM201, TMEM203, TMEM204, TMEM208, TMEM212, TMEM214, TMEM216, TMEM217, TMEM219, TMEM220, TMEM221, TMEM222, TMEM223, TMEM225B,
TMEM229B, TMEM230, TMEM231, TMEM232, TMEM233, TMEM234, TMEM235, TMEM237, TMEM238, TMEM240, TMEM242, TMEM243, TMEM245, TMEM247, TMEM248, TMEM25, TMEM250, TMEM256, TMEM256-PLSCR3, TMEM258, TMEM259, TMEM260, TMEM263, TMEM266, TMEM267,
TMEM268, TMEM273, TMEM275, TMEM33, TMEM35B, TMEM37, TMEM38A, TMEM38B, TMEM39A, TMEM39B, TMEM41A, TMEM41B, TMEM42, TMEM43, TMEM44, TMEM45A, TMEM50A, TMEM50B, TMEM51, TMEM52, TMEM53, TMEM54, TMEM59, TMEM60, TMEM62,
TMEM63A, TMEM63B, TMEM64, TMEM65, TMEM67, TMEM68, TMEM69, TMEM70, TMEM71, TMEM72, TMEM79, TMEM80, TMEM82, TMEM86A, TMEM87A, TMEM87B, TMEM8B, TMEM9, TMEM91, TMEM92, TMEM97, TMEM9B, TMF1, TMIE, TMLHE,
TMOD1, TMOD3, TMPO, TMPPE, TMPRSS3, TMPRSS4, TMPRSS6, TMPRSS9, TMSB10, TMSB15A, TMSB15B, TMSB4X, TMSB4Y, TMTC1, TMTC2, TMTC3, TMTC4, TMUB1, TMUB2, TMX1, TMX2, TMX3, TMX4, TNC, TNF,
TNFAIP1, TNFAIP2, TNFAIP3, TNFAIP8, TNFRSF10A, TNFRSF10B, TNFRSF10C, TNFRSF10D, TNFRSF11A, TNFRSF11B, TNFRSF12A, TNFRSF13B, TNFRSF13C, TNFRSF14, TNFRSF17, TNFRSF18, TNFRSF19, TNFRSF1A, TNFRSF1B, TNFRSF21, TNFRSF25, TNFRSF4, TNFRSF6B, TNFRSF8, TNFSF12,
TNFSF13, TNFSF13B, TNFSF14, TNFSF15, TNFSF8, TNFSF9, TNIK, TNIP1, TNIP2, TNK1, TNK2, TNKS, TNKS2, TNNC1, TNNC2, TNNI2, TNNI3, TNNI3K, TNNT1, TNNT3, TNPO1, TNPO2, TNPO3, TNRC18, TNRC6A,
TNRC6B, TNRC6C, TNS1, TNS2, TNS3, TNS4, TNXB, TOB1, TOB2, TOGARAM1, TOGARAM2, TOLLIP, TOM1, TOM1L1, TOM1L2, TOMM20, TOMM20L, TOMM22, TOMM34, TOMM40, TOMM40L, TOMM5, TOMM6, TOMM7, TOMM70,
TONSL, TOP1, TOP1MT, TOP2A, TOP2B, TOP3A, TOP3B, TOP6BL, TOPBP1, TOPORS, TOR1A, TOR1AIP1, TOR1AIP2, TOR1B, TOR2A, TOR3A, TOR4A, TOX, TOX2, TOX4, TP53, TP53BP1, TP53BP2, TP53I11, TP53I13,
TP53INP1, TP53INP2, TP53TG5, TP73, TPBG, TPBGL, TPCN1, TPCN2, TPD52, TPD52L1, TPD52L2, TPGS1, TPGS2, TPH2, TPI1, TPK1, TPM1, TPM2, TPM3, TPM4, TPMT, TPP1, TPP2, TPPP3, TPR,
TPRA1, TPRG1L, TPRKB, TPRN, TPSG1, TPST1, TPST2, TPT1, TPX2, TRA2A, TRA2B, TRABD, TRABD2B, TRADD, TRAF1, TRAF2, TRAF3, TRAF3IP2, TRAF3IP3, TRAF4, TRAF5, TRAF6, TRAF7, TRAFD1, TRAIP,
TRAJ10, TRAJ11, TRAJ12, TRAJ27, TRAJ28, TRAJ31, TRAJ32, TRAJ33, TRAJ34, TRAJ35, TRAJ40, TRAJ41, TRAJ42, TRAJ44, TRAJ45, TRAJ46, TRAJ47, TRAJ48, TRAJ49, TRAJ50, TRAJ52, TRAJ54, TRAJ56, TRAJ57, TRAJ6,
TRAJ7, TRAJ9, TRAK1, TRAK2, TRAM1, TRAM2, TRANK1, TRAP1, TRAPPC1, TRAPPC10, TRAPPC11, TRAPPC12, TRAPPC13, TRAPPC14, TRAPPC2, TRAPPC2B, TRAPPC2L, TRAPPC3, TRAPPC4, TRAPPC5, TRAPPC6A, TRAPPC6B, TRAPPC8, TRAPPC9, TRAV36DV7,
TRAV41, TRAV6, TRBC2, TRBJ2-6, TRBJ2-7, TRBV30, TRBV7-9, TRDJ1, TRDJ3, TRDMT1, TREH, TREM1, TREML2, TRERF1, TREX1, TREX2, TRGV1, TRGV3, TRGV4, TRGV5, TRGV9, TRHDE, TRIAP1, TRIB1, TRIB2,
TRIB3, TRIM11, TRIM13, TRIM14, TRIM15, TRIM2, TRIM21, TRIM22, TRIM24, TRIM25, TRIM26, TRIM27, TRIM28, TRIM29, TRIM31, TRIM32, TRIM33, TRIM34, TRIM35, TRIM36, TRIM37, TRIM38, TRIM39, TRIM4, TRIM40,
TRIM41, TRIM44, TRIM46, TRIM47, TRIM5, TRIM50, TRIM51, TRIM52, TRIM55, TRIM56, TRIM58, TRIM6, TRIM6-TRIM34, TRIM62, TRIM63, TRIM65, TRIM66, TRIM67, TRIM69, TRIM7, TRIM71, TRIM8, TRIM9, TRIML2, TRIO,
TRIOBP, TRIP10, TRIP11, TRIP12, TRIP13, TRIP4, TRIP6, TRIR, TRIT1, TRMO, TRMT1, TRMT10A, TRMT10B, TRMT10C, TRMT11, TRMT112, TRMT13, TRMT1L, TRMT2A, TRMT2B, TRMT44, TRMT5, TRMT6, TRMT61A, TRMT61B,
TRMU, TRNAU1AP, TRNP1, TRNT1, TRPC1, TRPC3, TRPC4, TRPC4AP, TRPM2, TRPM4, TRPM7, TRPM8, TRPT1, TRPV1, TRPV2, TRPV3, TRRAP, TRUB1, TRUB2, TSACC, TSC1, TSC2, TSC22D1, TSC22D2, TSC22D3,
TSC22D4, TSEN15, TSEN2, TSEN34, TSEN54, TSFM, TSGA10, TSHR, TSHZ1, TSHZ2, TSHZ3, TSKU, TSLIG1, TSLIG2, TSLIG3A, TSLIG3B, TSLIG3C, TSLP, TSN, TSNARE1, TSNAX, TSNAX-DISC1, TSNAXIP1, TSPAN1, TSPAN10,
TSPAN11, TSPAN12, TSPAN14, TSPAN15, TSPAN16, TSPAN17, TSPAN18, TSPAN19, TSPAN31, TSPAN33, TSPAN4, TSPAN5, TSPAN7, TSPAN9, TSPO, TSPO2, TSPOAP1, TSPYL1, TSPYL2, TSPYL4, TSPYL5, TSR1, TSR2, TSR3, TSSC4,
TSSK3, TSSK6, TST, TSTD1, TSTD2, TTBK1, TTBK2, TTC1, TTC12, TTC13, TTC14, TTC16, TTC17, TTC19, TTC21A, TTC21B, TTC22, TTC23, TTC27, TTC28, TTC3, TTC31, TTC32, TTC33, TTC34,
TTC38, TTC39A, TTC39C, TTC4, TTC5, TTC6, TTC7A, TTC7B, TTC9, TTC9B, TTC9C, TTF1, TTF2, TTI1, TTI2, TTK, TTL, TTLL1, TTLL10, TTLL11, TTLL12, TTLL13, TTLL3, TTLL4, TTLL5,
TTLL6, TTLL7, TTLL9, TTPAL, TTYH1, TTYH2, TTYH3, TUB, TUBA1A, TUBA1B, TUBA1C, TUBA4A, TUBA4B, TUBA8, TUBAL3, TUBB, TUBB1, TUBB2A, TUBB2B, TUBB3, TUBB4A, TUBB4B, TUBB6, TUBD1, TUBE1,
TUBG1, TUBG2, TUBGCP2, TUBGCP3, TUBGCP5, TUBGCP6, TUFM, TUFT1, TULP1, TULP2, TULP3, TULP4, TUSC2, TUT1, TUT4, TUT7, TVP23A, TVP23B, TWF1, TWF2, TWIST1, TWNK, TWSG1, TXLNA, TXLNB,
TXLNG, TXN, TXN2, TXNDC11, TXNDC12, TXNDC15, TXNDC16, TXNDC17, TXNDC5, TXNDC9, TXNIP, TXNL1, TXNL4A, TXNRD1, TXNRD2, TXNRD3, TYK2, TYMP, TYMS, TYRO3, TYROBP, TYSND1, TYW3, TYW5, TZMP1,
U2AF1L4, U2AF2, U2SURP, UACA, UAP1, UAP1L1, UBA1, UBA2, UBA3, UBA52, UBA6, UBAC1, UBAC2, UBALD1, UBALD2, UBAP1, UBAP2, UBAP2L, UBASH3A, UBASH3B, UBB, UBC, UBE2A, UBE2B, UBE2D1,
UBE2D2, UBE2D3, UBE2D4, UBE2E1, UBE2E2, UBE2E3, UBE2F, UBE2F-SCLY, UBE2G1, UBE2G2, UBE2H, UBE2I, UBE2J1, UBE2J2, UBE2K, UBE2L3, UBE2L5, UBE2L6, UBE2M, UBE2N, UBE2O, UBE2Q1, UBE2Q2, UBE2R2, UBE2S,
UBE2T, UBE2U, UBE2V1, UBE2V2, UBE2W, UBE2Z, UBE3A, UBE3B, UBE3C, UBE3D, UBE4A, UBE4B, UBFD1, UBIAD1, UBL3, UBL4A, UBL5, UBL7, UBLCP1, UBN1, UBN2, UBOX5, UBP1, UBQLN1, UBQLN2,
UBQLN4, UBR2, UBR3, UBR4, UBR5, UBR7, UBTD1, UBTD2, UBTF, UBXN1, UBXN10, UBXN11, UBXN2A, UBXN2B, UBXN4, UBXN6, UBXN7, UBXN8, UCHL1, UCHL3, UCHL5, UCK2, UCKL1, UCN, UCN2,
UCP1, UCP2, UCP3, UEVLD, UFC1, UFD1, UFL1, UFM1, UFSP1, UFSP2, UGCG, UGDH, UGGT1, UGGT2, UGP2, UGT1A1, UGT1A7, UGT3A2, UGT8, UHMK1, UHRF1, UHRF2, UIMC1, ULBP1, ULBP2,
ULBP3, ULK1, ULK2, ULK3, ULK4, UMAD1, UMODL1, UMPS, UNC119, UNC13A, UNC13B, UNC13D, UNC45A, UNC50, UNC5B, UNC5C, UNC5CL, UNC79, UNC80, UNC93A, UNC93B1, UNK, UNKL, UPB1, UPF1,
UPF2, UPF3A, UPF3B, UPK1A, UPK2, UPK3A, UPK3BL1, UPP1, UPP2, UPRT, UQCC1, UQCC2, UQCC3, UQCC4, UQCC5, UQCC6, UQCR10, UQCR11, UQCRC1, UQCRC2, UQCRH, UQCRQ, URB1, URB2, URGCP,
URGCP-MRPS24, URI1, URM1, UROC1, UROD, UROS, USB1, USE1, USF1, USF2, USF3, USH1G, USHBP1, USO1, USP1, USP10, USP11, USP12, USP13, USP14, USP15, USP16, USP18, USP19, USP2,
USP20, USP21, USP22, USP24, USP25, USP27X, USP28, USP3, USP30, USP31, USP32, USP33, USP34, USP35, USP36, USP37, USP38, USP39, USP4, USP40, USP41P, USP42, USP44, USP46, USP47,
USP48, USP49, USP5, USP51, USP53, USP54, USP6, USP6NL, USP7, USP8, USP9X, USPL1, UST, UTP11, UTP14A, UTP15, UTP18, UTP20, UTP23, UTP25, UTP3, UTP4, UTP6, UTRN, UTS2B,
UTS2R, UVRAG, UVSSA, UXS1, UXT, VAC14, VAMP1, VAMP2, VAMP4, VAMP7, VAMP8, VANGL1, VANGL2, VAPA, VAPB, VARS1, VARS2, VASH2, VASN, VASP, VAT1, VAV1, VAV2, VAX2, VCAM1,
VCF1, VCF2, VCL, VCP, VCPIP1, VCPKMT, VDAC1, VDAC2, VDAC3, VDR, VEGFA, VEGFC, VEPH1, VEZF1, VEZT, VGF, VGLL2, VGLL3, VGLL4, VHL, VIL1, VILL, VIM, VIPAS39, VIRMA,
VKORC1, VLDLR, VMA12, VMA21, VMA22, VMAC, VMO1, VMP1, VN1R4, VNN1, VNN2, VNN3P, VOPP1, VPS11, VPS13A, VPS13B, VPS13C, VPS13D, VPS16, VPS18, VPS25, VPS26A, VPS26B, VPS26C, VPS28,
VPS29, VPS33A, VPS33B, VPS35, VPS35L, VPS36, VPS37A, VPS37B, VPS37C, VPS37D, VPS39, VPS41, VPS45, VPS4A, VPS4B, VPS50, VPS51, VPS52, VPS53, VPS54, VPS72, VPS8, VPS9D1, VRK1, VRK2,
VRK3, VRTN, VSIG1, VSIG10, VSIG10L, VSIG2, VSIR, VSNL1, VSTM2L, VSTM4, VTA1, VTI1A, VTI1B, VTN, VWA1, VWA3A, VWA3B, VWA5B1, VWA5B2, VWA7, VWA8, VWC2, VWDE, VXN, WAC,
WAPL, WARS1, WARS2, WAS, WASF1, WASF2, WASHC2A, WASHC2C, WASHC3, WASHC4, WASHC5, WASL, WBP1, WBP1L, WBP2, WBP2NL, WBP4, WDCP, WDFY1, WDFY2, WDFY4, WDHD1, WDPCP, WDR1, WDR11,
WDR12, WDR13, WDR17, WDR18, WDR19, WDR20, WDR24, WDR25, WDR26, WDR27, WDR3, WDR31, WDR33, WDR35, WDR36, WDR37, WDR38, WDR4, WDR41, WDR43, WDR44, WDR45, WDR45B, WDR46, WDR47,
WDR48, WDR5, WDR53, WDR54, WDR55, WDR59, WDR5B, WDR6, WDR62, WDR7, WDR70, WDR73, WDR74, WDR75, WDR76, WDR77, WDR81, WDR82, WDR83, WDR86, WDR87, WDR89, WDR90, WDR91, WDR93,
WDR97, WDSUB1, WDTC1, WEE1, WFDC3, WFIKKN1, WFIKKN2, WFS1, WHAMM, WHR1, WHRN, WIPF1, WIPF2, WIPI1, WIPI2, WIZ, WNK1, WNK2, WNK3, WNK4, WNT1, WNT10A, WNT10B, WNT11, WNT2B,
WNT3, WNT4, WNT5A, WNT5B, WNT7B, WNT9A, WNT9B, WRAP53, WRAP73, WRN, WRNIP1, WSB1, WSB2, WTAP, WTIP, WWC2, WWC3, WWOX, WWP1, WWP2, WWTR1, XAB2, XBP1, XIRP1, XKR6,
XKR8, XKR9, XPA, XPC, XPNPEP1, XPNPEP3, XPO1, XPO4, XPO5, XPO6, XPO7, XPOT, XPR1, XRCC1, XRCC2, XRCC3, XRCC6, XRN1, XRN2, XRRA1, XTBD1, XXYLT1, XYLB, XYLT1, XYLT2,
YAE1, YAF2, YAP1, YARS1, YARS2, YBEY, YBX1, YBX2, YBX3, YDJC, YEATS2, YES1, YIF1A, YIF1B, YIPF1, YIPF2, YIPF3, YIPF4, YIPF5, YIPF6, YIPF7, YJU2, YJU2B, YKT6, YLPM1,
YME1L1, YOD1, YPEL1, YPEL2, YPEL3, YPEL4, YPEL5, YRDC, YTHDC1, YTHDC2, YTHDF1, YTHDF2, YTHDF3, YWHAB, YWHAE, YWHAG, YWHAH, YWHAQ, YWHAZ, YY1, YY1AP1, ZAP70, ZAR1L, ZBED1, ZBED3,
ZBED4, ZBED6, ZBED8L, ZBP1, ZBTB1, ZBTB10, ZBTB11, ZBTB12, ZBTB14, ZBTB17, ZBTB18, ZBTB2, ZBTB20, ZBTB21, ZBTB22, ZBTB24, ZBTB25, ZBTB26, ZBTB3, ZBTB32, ZBTB33, ZBTB34, ZBTB35, ZBTB37, ZBTB38,
ZBTB4, ZBTB40, ZBTB41, ZBTB42, ZBTB43, ZBTB44, ZBTB45, ZBTB47, ZBTB48, ZBTB49, ZBTB5, ZBTB6, ZBTB7A, ZBTB7B, ZBTB9, ZC2HC1A, ZC2HC1C, ZC3H10, ZC3H11A, ZC3H11D, ZC3H12A, ZC3H12B, ZC3H12C, ZC3H12D, ZC3H14,
ZC3H15, ZC3H18, ZC3H3, ZC3H4, ZC3H6, ZC3H7A, ZC3H7B, ZC3H8, ZC3HAV1, ZC3HAV1L, ZC3HC1, ZC4H2, ZCCHC10, ZCCHC14, ZCCHC17, ZCCHC2, ZCCHC24, ZCCHC4, ZCCHC7, ZCCHC8, ZCCHC9, ZCRB1, ZCWPW1, ZCWPW2, ZDHHC11,
ZDHHC12, ZDHHC13, ZDHHC14, ZDHHC15, ZDHHC16, ZDHHC17, ZDHHC18, ZDHHC2, ZDHHC21, ZDHHC23, ZDHHC24, ZDHHC3, ZDHHC4, ZDHHC5, ZDHHC6, ZDHHC7, ZDHHC8, ZDHHC9, ZEB1, ZEB2, ZER1, ZFAND2B, ZFAND3, ZFAND4, ZFAND5,
ZFAND6, ZFAT, ZFC3H1, ZFHX2, ZFP1, ZFP14, ZFP2, ZFP28, ZFP30, ZFP36, ZFP36L1, ZFP36L2, ZFP42, ZFP62, ZFP64, ZFP69, ZFP69B, ZFP82, ZFP90, ZFP91, ZFP91-CNTF, ZFP92, ZFPL1, ZFPM1, ZFPM2,
ZFR, ZFR2, ZFTA, ZFTRAF1, ZFX, ZFYVE1, ZFYVE16, ZFYVE21, ZFYVE26, ZFYVE27, ZFYVE28, ZFYVE9, ZGPAT, ZGRF1, ZHX1, ZHX1-C8orf76, ZHX2, ZHX3, ZIC2, ZIK1, ZIM2, ZKSCAN1, ZKSCAN2, ZKSCAN3, ZKSCAN4,
ZKSCAN5, ZKSCAN7, ZKSCAN8, ZMAT1, ZMAT3, ZMAT4, ZMAT5, ZMIZ1, ZMIZ2, ZMPSTE24, ZMYM1, ZMYM3, ZMYM4, ZMYM5, ZMYM6, ZMYND11, ZMYND12, ZMYND15, ZMYND19, ZMYND8, ZNF10, ZNF101, ZNF106, ZNF12, ZNF121,
ZNF132, ZNF133, ZNF134, ZNF136, ZNF138, ZNF14, ZNF140, ZNF141, ZNF142, ZNF143, ZNF146, ZNF148, ZNF16, ZNF160, ZNF165, ZNF169, ZNF17, ZNF174, ZNF175, ZNF177, ZNF18, ZNF180, ZNF181, ZNF182, ZNF184,
ZNF185, ZNF189, ZNF19, ZNF195, ZNF197, ZNF2, ZNF20, ZNF202, ZNF205, ZNF207, ZNF212, ZNF213, ZNF214, ZNF215, ZNF217, ZNF219, ZNF221, ZNF222, ZNF224, ZNF225, ZNF226, ZNF227, ZNF23, ZNF230, ZNF233,
ZNF235, ZNF236, ZNF239, ZNF24, ZNF248, ZNF25, ZNF250, ZNF251, ZNF253, ZNF256, ZNF26, ZNF260, ZNF263, ZNF264, ZNF266, ZNF268, ZNF274, ZNF275, ZNF276, ZNF277, ZNF28, ZNF280A, ZNF280B, ZNF280C, ZNF280D,
ZNF281, ZNF282, ZNF283, ZNF284, ZNF286A, ZNF286B, ZNF292, ZNF296, ZNF3, ZNF30, ZNF300, ZNF302, ZNF304, ZNF311, ZNF316, ZNF317, ZNF318, ZNF319, ZNF32, ZNF320, ZNF321P, ZNF322, ZNF324, ZNF324B, ZNF326,
ZNF329, ZNF331, ZNF333, ZNF335, ZNF337, ZNF33A, ZNF33B, ZNF34, ZNF341, ZNF343, ZNF345, ZNF347, ZNF35, ZNF350, ZNF354A, ZNF354B, ZNF354C, ZNF358, ZNF362, ZNF366, ZNF367, ZNF37A, ZNF382, ZNF383, ZNF384,
ZNF385A, ZNF391, ZNF394, ZNF395, ZNF397, ZNF398, ZNF404, ZNF407, ZNF408, ZNF41, ZNF410, ZNF414, ZNF416, ZNF417, ZNF419, ZNF420, ZNF425, ZNF426, ZNF428, ZNF429, ZNF431, ZNF432, ZNF433, ZNF438, ZNF439,
ZNF44, ZNF440, ZNF441, ZNF445, ZNF446, ZNF45, ZNF451, ZNF460, ZNF461, ZNF462, ZNF467, ZNF468, ZNF470, ZNF473, ZNF48, ZNF480, ZNF483, ZNF484, ZNF485, ZNF487, ZNF490, ZNF491, ZNF493, ZNF496, ZNF497,
ZNF500, ZNF501, ZNF503, ZNF507, ZNF510, ZNF511, ZNF511-PRAP1, ZNF512, ZNF512B, ZNF513, ZNF514, ZNF516, ZNF517, ZNF518A, ZNF518B, ZNF521, ZNF524, ZNF525, ZNF526, ZNF527, ZNF528, ZNF529, ZNF532, ZNF536, ZNF540,
ZNF541, ZNF543, ZNF544, ZNF547, ZNF548, ZNF549, ZNF550, ZNF551, ZNF552, ZNF554, ZNF555, ZNF556, ZNF557, ZNF558, ZNF559, ZNF561, ZNF562, ZNF563, ZNF564, ZNF566, ZNF567, ZNF568, ZNF569, ZNF57, ZNF570,
ZNF571, ZNF572, ZNF574, ZNF575, ZNF576, ZNF577, ZNF579, ZNF580, ZNF581, ZNF582, ZNF584, ZNF585B, ZNF586, ZNF587, ZNF587B, ZNF589, ZNF592, ZNF593, ZNF594, ZNF596, ZNF597, ZNF598, ZNF599, ZNF600, ZNF605,
ZNF607, ZNF608, ZNF609, ZNF610, ZNF613, ZNF615, ZNF616, ZNF619, ZNF620, ZNF621, ZNF622, ZNF623, ZNF625, ZNF625-ZNF20, ZNF627, ZNF628, ZNF629, ZNF630, ZNF638, ZNF639, ZNF641, ZNF644, ZNF646, ZNF652, ZNF653,
ZNF654, ZNF655, ZNF664, ZNF665, ZNF667, ZNF668, ZNF669, ZNF670, ZNF670-ZNF695, ZNF671, ZNF672, ZNF674, ZNF675, ZNF678, ZNF684, ZNF687, ZNF689, ZNF691, ZNF692, ZNF695, ZNF696, ZNF697, ZNF699, ZNF7, ZNF70,
ZNF700, ZNF703, ZNF705EP, ZNF706, ZNF707, ZNF709, ZNF71, ZNF710, ZNF711, ZNF713, ZNF717, ZNF718, ZNF721, ZNF726, ZNF736, ZNF737, ZNF74, ZNF740, ZNF746, ZNF747, ZNF749, ZNF75A, ZNF76, ZNF761, ZNF763,
ZNF764, ZNF765, ZNF766, ZNF768, ZNF77, ZNF770, ZNF771, ZNF773, ZNF774, ZNF775, ZNF776, ZNF778, ZNF780A, ZNF780B, ZNF781, ZNF782, ZNF783, ZNF784, ZNF785, ZNF786, ZNF787, ZNF788P, ZNF789, ZNF79, ZNF790,
ZNF791, ZNF792, ZNF793, ZNF799, ZNF8, ZNF800, ZNF804B, ZNF805, ZNF808, ZNF81, ZNF813, ZNF814, ZNF816, ZNF821, ZNF823, ZNF827, ZNF829, ZNF83, ZNF830, ZNF831, ZNF836, ZNF837, ZNF839, ZNF84, ZNF841,
ZNF843, ZNF844, ZNF845, ZNF846, ZNF850, ZNF852, ZNF860, ZNF862, ZNF865, ZNF878, ZNF879, ZNF880, ZNF891, ZNF90, ZNF92, ZNF93, ZNFX1, ZNHIT1, ZNHIT2, ZNHIT3, ZNHIT6, ZNRD2, ZNRF1, ZNRF2, ZNRF3,
ZP1, ZP3, ZP4, ZPBP2, ZRANB2, ZRANB3, ZRSR2, ZSCAN12, ZSCAN16, ZSCAN18, ZSCAN2, ZSCAN20, ZSCAN21, ZSCAN22, ZSCAN23, ZSCAN25, ZSCAN29, ZSCAN30, ZSCAN31, ZSCAN32, ZSCAN5A, ZSCAN9, ZSWIM1, ZSWIM2, ZSWIM3,
ZSWIM4, ZSWIM5, ZSWIM6, ZSWIM7, ZSWIM8, ZSWIM9, ZUP1, ZW10, ZWILCH, ZWINT, ZXDC, ZYG11A, ZYG11B, ZYX, ZZEF1, ZZZ3
